cellular response to UV (GO:0034644)
Danio rerio, FishEnrichr library GO Biological Process 2018

Set type: genes annotated to a Gene Ontology biological process

Genes (10):
- ercc1 (ERCC excision repair 1, endonuclease non-catalytic subunit)
- cops9 (COP9 signalosome subunit 9)
- crip1 (cysteine rich protein 1)
- aurkb (aurora kinase B)
- impact (impact RWD domain protein)
- mettl3 (methyltransferase like 3)
- mapk14b (mitogen-activated protein kinase 14b)
- ddb2 (damage specific DNA binding protein 2)
- mapk14a (mitogen-activated protein kinase 14a)
- xpa (xeroderma pigmentosum, complementation group A)
